BRF1 (transcription factor TFIIIB subunit BRF1)
Saccharomyces cerevisiae, TFLink, small- and large-scale evidence

Targets (230):
TY1B-PL, ISD11, TY3A-G, RIT1, YKU80, GDI1, SLO1, PMT7, UTP20, PSH1, EST3, ISC10, CDC14, TY1A-DR4, SNX4, TY1A-DR3, RNH203, UTP22, TY1B-DR4, URA4, BUD31, TY1A-GR3, UFO1, TY1A-ML1, MCM3,
ASN2, MET17, TGL2, TY2A-OR1, RPT2, TY1A-NL1, TY1B-NL1, PTP3, RPC17, PGM1, COG2, RPL26B, ARO8, CAR1, RAD7, MRPL3, HIT1, SSM4, POL32, TY1B-MR1, PEX25, TY1B-PR1, COG8, YRF1-5, RGI2,
AIM29, MDV1, SAT4, CTK2, NUP192, HKR1, TY2B-DR1, SKN1, TY1A-LR3, DIA3, TY1A-DR5, PMD1, RRT15, PTR3, FAR3, RPL26A, AMD2, PPT1, PEX27, RKR1, FYV6, JJJ2, UGA4, YAP3, VPH2,
PHO4, TCB1, ARA2, ATG31, TY2B-DR3, RPA34, SIS2, KEX1, AIM25, REC8, URA10, TCM62, CDC26, MSH4, INP2, SEM1, PRM8, NPR3, VOA1, PRE1, NMA1, KRE6, TY1B-DR3, SVP26, MNT3,
DPH6, RSM26, VMA3, RPA135, SPT7, MLH2, TY1B-GR3, HAA1, TY1B-ML2, TY4A-H, DCD1, CTO1, RHB1, SLU7, TYW3, TY4B-H, TIF4631, MIM1, SBA1, GCN20, YCS4, MRPL10, PAN1, CDC42, KRE33,
TY1B-DR5, TY1B-PR3, THI21, TY2A-DR3, YKU70, APS3, FBP1, PDS5, THI4, SUA5, TY1B-OR, TY1A-OR, TY1B-ML1, GIS4, MIC19, GCD6, CDC8, ATP1, TIM21, TIM10, CLB5, BOP3, SPO74, TY1A-PR3, HYM1,
MIP6, PFS1, BCH2, HIS2, TY1A-PL, VPS71, GLD1, CLB6, DCV1, ERV14, UBA2, TMA10, ATP25, SGO1, SEC7, CLU1, TY1A-ML2, PRP6, UBC8, YOP1, YVC1, CTR2, SGT2, ADY4, BUR6,
ARG80, MDM38, FCF1, PRK1, NOT5, MSP1, TY1A-PR1, TRM12, TY2A-DR1, TY1B-LR3, GPH1, TSR4, ERV15, GMC1, UBP9, TY4A-J, TY2A-F, TY3B-G, CIT1, GRX3, EGH1, KAE1, DUR1, NUP2, CYR1,
TY1A-A, ACO2, TY1A-MR1, SES1, CBT1, MRPS35, MCD4, PUB1, ARO3, MSS1, TEN1, STE6, ASI1, THI20, ERP2, TY2B-OR1, GND2, BMT5, COQ6, AIM36, PEX1, NTG1, OST5, TY2B-F, VPS53,
PHO23, TIM13, TY1A-DR2, LAG2, CRH1
